Organism: Bos taurus
Source: Gene Ontology annotations
Aspect: biological process
Evidence codes: IEA electronic annotation

Genes annotated directly (3):
- OTOP1 (otopetrin 1): involved in, IEA
- BLOC1S6 (biogenesis of lysosomal organelles complex 1 subunit 6): involved in, IEA
- SLC30A4 (solute carrier family 30 member 4): involved in, IEA

GO term: swimming behavior
The response to external or internal stimuli that results in the locomotory process of swimming. Swimming is the self-propelled movement of an organism through the water.
Identifier: GO:0036269
Synonyms: swimming behaviour
Parent terms: is a locomotory behavior
